Gene set: myelin maintenance
Species: Homo sapiens
Database: Harmonizome dataset GO Biological Process Annotations 2023
Description: The process of preserving the structure and function of mature myelin. This includes maintaining the compact structure of myelin necessary for its electrical insulating characteristics as well as the structure of non-compact regions such as Schmidt-Lantermann clefts and paranodal loops. This does not include processes responsible for maintaining the nodes of Ranvier, which are not part of the myelin sheath. (Gene Ontology, GO_0043217)
Link: http://amigo.geneontology.org/amigo/term/GO_0043217
Set type: biological process
Association: gene-biological process associations from curated gene annotations
Measurement: association by literature curation

Genes (10):
- PRDX6 (peroxiredoxin 6)
- PTEN (phosphatase and tensin homolog)
- DEGS1 (delta 4-desaturase, sphingolipid 1)
- CLU (clusterin)
- EPB41L3 (erythrocyte membrane protein band 4.1 like 3)
- ABCD1 (ATP binding cassette subfamily D member 1)
- SOD1 (superoxide dismutase 1)
- ABCD2 (ATP binding cassette subfamily D member 2)
- CXCR4 (C-X-C motif chemokine receptor 4)
- MYRF (myelin regulatory factor)
